Relations of Homo sapiens TMEM123 in curated interaction databases, through Pathway Commons

TMEM123 interacts with AGR2 (BioGRID) [PMID 20888340]; ELAVL1 (BioGRID) [PMID 19322201]; HNF4A (BIND) [PMID 14988562]; ISY1 (IntAct) [PMID 32814053]; MAGEA11 (IntAct/BioGRID/HPRD) [PMID 16189514, 25416956, 32296183]; SGTB (IntAct/BioGRID) [PMID 32296183]; SPATA17 (IntAct) [PMID 32814053]; UBQLN2 (IntAct/BioGRID) [PMID 32296183]; WDFY1 (IntAct/BioGRID) [PMID 26186194, 28514442, 33961781]; ZHX1-C8orf76 (IntAct) [PMID 32814053].